Polyarteritis Nodosa, Childhood-Onset
Rattus norvegicus, Rat Genome Database disease ontology annotations

Vasculitis, autoinflammation, immunodeficiency, and hematologic defects syndrome (VAIHS) is an autosomal recessive multisystem disorder with onset in childhood. The phenotype is highly variable, but most patients have features of a systemic vascular inflammatory disorder with skin ulceration and recurrent strokes affecting the small vessels of the brain resulting in neurologic dysfunction. Other features may include recurrent fever, elevated acute-phase proteins, myalgias, lesions resembling polyarteritis nodosa, and/or livedo racemosa or reticularis with an inflammatory vasculitis on biopsy. Some patients may have renal and/or gastrointestinal involvement, hypertension, aneurysms, or ischemic necrosis of the digits. Some patients present with clinical immunodeficiency. VAIHS is caused by homozygous or compound heterozygous mutation in the ADA2 gene (CECR1) on chromosome 22q11. (OMIM)

Identifier: DOID:9008412
Synonyms: ADA2 Deficiency; ADENOSINE DEAMINASE 2 DEFICIENCY; DADA2; PAN; VAIHS; VASCULITIS, AUTOINFLAMMATION, IMMUNODEFICIENCY, AND HEMATOLOGIC DEFECTS SYNDROME
Parent terms: is a polyarteritis nodosa
Evidence codes: ISO sequence orthology

Genes annotated directly (1):
- Septin5 (septin 5): ISO from ClinVar PMID:24552284
